# Recessive intellectual disability-motor dysfunction-multiple joint contractures syndrome

Organism: Homo sapiens
Source: Orphanet rare diseases and associated genes

Recessive intellectual disability-motor dysfunction-multiple joint contractures syndrome is a rare, genetic, syndromic intellectual disabilty disorder characterized by severe intellectual disability, progressive, postnatal, multiple joint contractures and severe motor dysfunction. Patients present arrest and regression of motor function and speech acquisition, as well as contractures which begin in lower limbs and slowly progress in an ascending manner to include spine and neck, resulting in individuals presenting a specific fixed position.

Associated genes (1):
- ERLIN2 (ER lipid raft associated 2): disease-causing germline mutation(s), PMID:21330303

Identifier: ORPHA:280384
Parent terms: is a Rare syndromic intellectual disability without multiple congenital anomalies/dysmorphic syndrome
